serine-type exopeptidase activity
Aspergillus nidulans FGSC A4, Gene Ontology annotations

Catalysis of the hydrolysis of a peptide bond not more than three residues from the N- or C-terminus of a polypeptide chain by a catalytic mechanism that involves a catalytic triad consisting of a serine nucleophile that is activated by a proton relay involving an acidic residue (e.g. aspartate or glutamate) and a basic residue (usually histidine).

Identifier: GO:0070008
Parent terms: is a serine-type peptidase activity; is a exopeptidase activity
Child terms with annotated genes: serine-type carboxypeptidase activity (5); tripeptidyl-peptidase activity (3)
Aspect: molecular function
Evidence codes: IEA electronic annotation

Genes annotated directly (2):
- ANIA_07231 (putative extracelular serine carboxypeptidase): enables, IEA
- ANIA_10900 (putative serine peptidase, family S28): enables, IEA

Further genes annotated to more specific terms (8):
ANIA_07159, cpyA, kex1, ANIA_03020, sxa2, cp1, ANIA_01426, ANIA_07201
